Organism: Gallus gallus
Source: Gene Ontology annotations
Aspect: biological process
Evidence codes: IEA electronic annotation

Genes annotated directly (2):
- RIPK1 (receptor interacting serine/threonine kinase 1): involved in, IEA
- NFKBIZ (NFKB inhibitor zeta): involved in, IEA

Further genes annotated to more specific terms (184):
RELA, PSPC1, DDX60, POLR3F, ANKRD17, RNF144A, TNIP2, RSAD2, CLNK, S100A14, TLR4, LRRC19, CLOCK, STAP1, DHX33, P2RX7, CD14, WISP1, TOMM70, CD36, PDCD4, MAPKAPK3, CARD8, LY96, CHUK,
CASP6, PARK7, TRAF6, MAP3K8, OPTN, OTU, RIOK3, CAMK2N1, KAT2A, CHST4, MYD88, RIPK2, RNF5, SIN3A, MAPK13, AP1G1, TLR2A, TF, STAT3, RPS6KA3, ZAP1, TXK, PPP2CA, TRAF3IP3, MATR3,
TNFSF11, TLR16, ZDHHC4, TRADD, AGT, CD47, HSP90B1, IPO5, TMEM173, SLC15A4, TLR2B, DDX41, RBM47, BRCC3, BIRC8, TLR5, IL12A, PIKFYVE, XRCC5, IL18, UBE2K, NONO, RAB11FIP2, PIK3AP1, MAPK3,
BTK, TLR3, PRKCE, MUL1, MMRN2, LATS1, TIRAP, TNFRSF11A, CEBPA, CD81, TRAF1, ZNRF1, BECN1, TBK1, ETS1, NINJ1, PPP2CB, IL33R, APP, TLR15, LATS2, TLR21, LRSAM1, INFG, AKIRIN2,
A0A8V0XYT6, EMILIN2, MFHAS1, WDFY1, ACOD1L, RBM14, HEXIM1, HSPD1, PUM2, EGFR, TLR17, CD226, LPL, TAB1, ZDHHC5, SNX4, EREG, IKBKE, RNF34, TTC1, TRAF2, TICAM1, LAMP1, IRAK2, ZDHHC1,
UNC93B1, PHB2, RASGRP1, IRAK4, CADM1, CEBPB, DRD2, PRKDC, TRIM25, PARP9, IRF5, NAPEPLD, SETD4, MAPKAPK2, YWHAE, TLR7, IFNW1, MIF, TTBK1, TRPV4, GRP, NOD1, TRIL, CGAS, TASL,
ALPK1, CASR, POLR3B, ABCC1, TRIM3, CYBA, ADCY7, NR1H3, NEK7, IL17RA, ACOD1, SFPQ, MYO1F, NLRC5, HYAL2, IRF7, SLC19A1, IL8L2, FADD, TREM2, CRTAM, TNIP3, PTPN22, GNA14, MARCHF5,
CCDC92, HMGB2, IL12B, DHX58, PRKD1, IFIH1, C1orf106, ZDHHC9, PLSCR1

GO term: positive regulation of defense response
Any process that activates or increases the frequency, rate or extent of a defense response.
Identifier: GO:0031349
Synonyms: up regulation of defense response; up-regulation of defense response; upregulation of defense response
Parent terms: is a regulation of defense response; is a positive regulation of response to stimulus
Regulates: positively regulates defense response
Child terms with annotated genes: positive regulation of antimicrobial humoral response (2); positive regulation of innate immune response (137); positive regulation of inflammatory response (46); positive regulation of defense response to bacterium (3); positive regulation of xenophagy (2); positive regulation of behavioral fear response (2)
